Organism: Homo sapiens
Source: Enrichr library BioPlex 2017
Set type: proteins that physically interact with the named protein or belong to its complex
Resource: http://bioplex.hms.harvard.edu/

Genes (10):
RPL8, SNRNP70, FXR1, NOCT, TSLIG3A, NTAQ1, TERF1, FBL, EAF1, DGCR8

Gene list: PINX1
